Gene list: SLITRK4
Species: Homo sapiens
Database: Harmonizome dataset Pathway Commons Protein-Protein Interactions
Description: SLIT and NTRK-like family, member 4. This gene encodes a transmembrane protein belonging to the the SLITRK family. These family members include two N-terminal leucine-rich repeat domains similar to those found in the axonal growth-controlling protein SLIT, as well as C-terminal regions similar to neurotrophin receptors. Studies of an homologous protein in mouse suggest that this family member functions to suppress neurite outgrowth. Alternative splicing results in multiple transcript variants. [provided by RefSeq, May 2010] (NCBI Entrez Gene Database, 139065)
Link: http://www.ncbi.nlm.nih.gov/gene/139065
Set type: interacting protein
Association: protein-protein associations from low-throughput or high-throughput protein-protein interaction data
Measurement: association by data aggregation

Genes (1):
LYN
